Organism: Homo sapiens
Source: MSigDB 2026.2.Hs, WikiPathways

Members (10):
APOA1, APOB, APOC2, APOC3, APOE, CETP, LCAT, LIPC, LPL, PLTP

Gene list: WP_LIPOPROTEIN_METABOLISM_IN_PERIPHERAL_TISSUES
lipoprotein metabolism in peripheral tissues
Exact source: WP5620
